Organism: Sus scrofa
Source: Gene Ontology annotations
Aspect: biological process
Evidence codes: IEA electronic annotation

Genes annotated directly (2):
- SLC26A7 (solute carrier family 26 member 7): involved in, IEA
- SLC5A8 (solute carrier family 5 member 8): involved in, IEA

GO term: nitrate transmembrane transport
The directed movement of nitrate into, out of or within a cell, or between cells, by means of some agent such as a transporter or pore.
Identifier: GO:0015706
Parent terms: is a transmembrane transport; is a nitrate import
